CHEMBL111806
Homo sapiens, DSigDB

Evidence: Therapeutic Target Database

Inhibitor (4):
HDAC1, HDAC2, HDAC4, HDAC6
